Organism: Homo sapiens
Source: Harmonizome dataset HMDB Metabolites of Enzymes
Set type: metabolite
Association: protein-metabolite associations by manual literature curation
Measurement: association by literature curation

Genes (34):
- DGAT2 (diacylglycerol O-acyltransferase 2)
- PNPLA3 (patatin like domain 3, 1-acylglycerol-3-phosphate O-acyltransferase)
- LIPA (lipase A, lysosomal acid type)
- PLB1 (phospholipase B1)
- APOB (apolipoprotein B)
- LIPC (lipase C, hepatic type)
- MOGAT3 (monoacylglycerol O-acyltransferase 3)
- APOC3 (apolipoprotein C3)
- CD36 (CD36 molecule (CD36 blood group))
- DGAT1 (diacylglycerol O-acyltransferase 1)
- PNLIP (pancreatic lipase)
- MOGAT1 (monoacylglycerol O-acyltransferase 1)
- APOA1 (apolipoprotein A1)
- MOGAT2 (monoacylglycerol O-acyltransferase 2)
- MTTP (microsomal triglyceride transfer protein)
- CES1 (carboxylesterase 1)
- MGLL (monoglyceride lipase)
- CPT1B (carnitine palmitoyltransferase 1B)
- APOE (apolipoprotein E)
- PNLIPRP2 (pancreatic lipase related protein 2 (gene/pseudogene))
- P4HB (prolyl 4-hydroxylase subunit beta)
- LIPG (lipase G, endothelial type)
- CPT1A (carnitine palmitoyltransferase 1A)
- PNLIPRP1 (pancreatic lipase related protein 1)
- LIPF (lipase F, gastric type)
- CPT2 (carnitine palmitoyltransferase 2)
- CETP (cholesteryl ester transfer protein)
- PNPLA4 (patatin like domain 4, phospholipase and triacylglycerol lipase)
- APOA5 (apolipoprotein A5)
- APOA4 (apolipoprotein A4)
- CEL (carboxyl ester lipase)
- LPL (lipoprotein lipase)
- LIPE (lipase E, hormone sensitive type)
- SLC27A1 (solute carrier family 27 member 1)

Gene list: TG(20:1(11Z)/20:4(5Z,8Z,11Z,14Z)/20:2n6)
Link: http://www.hmdb.ca/metabolites/HMDB50667
